Disease: cone-rod dystrophy 14
Species: Homo sapiens
Database: GenCC gene-disease validity submissions
Identifier: MONDO:0800326

Genes (1):
- GUCA1A (guanylate cyclase activator 1A): definitive (autosomal dominant, G2P) PMID:28442884
